Organism: Canis lupus familiaris
Source: Gene Ontology annotations
Aspect: biological process
Evidence codes: IEA electronic annotation

Genes annotated directly (1):
- DARS2 (aspartyl-tRNA synthetase 2, mitochondrial): involved in, IEA

GO term: mitochondrial asparaginyl-tRNA aminoacylation
The process of coupling asparagine to asparaginyl-tRNA in a mitochondrion, catalyzed by asparaginyl-tRNA synthetase. In tRNA aminoacylation, the amino acid is first activated by linkage to AMP and then transferred to either the 2'- or the 3'-hydroxyl group of the 3'-adenosine residue of the tRNA.
Identifier: GO:0070145
Parent terms: is a asparaginyl-tRNA aminoacylation; is a tRNA aminoacylation for mitochondrial protein translation
